paracrine signaling
Bos taurus, Gene Ontology annotations

The transfer of information from one cell to another, where the signal travels from the signal-producing cell to the receiving cell by passive diffusion or bulk flow in intercellular fluid. The signaling cell and the receiving cell are usually in the vicinity of each other.

Identifier: GO:0038001
Synonyms: paracrine signalling
Parent terms: is a cell-cell signaling
Aspect: biological process
Evidence codes: IBA biological aspect of ancestor; IEA electronic annotation; ISS sequence or structural similarity

Genes annotated directly (2):
- CD34 (CD34 molecule): involved in, IEA
- CGAS (cyclic GMP-AMP synthase): involved in, ISS; IBA; IEA
